Organism: Mus musculus
Source: Enrichr library MGI Mammalian Phenotype 2017
Set type: genes associated with a phenotype

Genes (16):
- Ace (angiotensin I converting enzyme)
- Bdkrb2 (bradykinin receptor, beta 2)
- Bicc1 (BicC family RNA binding protein 1)
- Crim1 (cysteine rich transmembrane BMP regulator 1)
- Dcn (decorin)
- Glis2 (GLIS family zinc finger 2)
- Glis3 (GLIS family zinc finger 3)
- Gne (glucosamine (UDP-N-acetyl)-2-epimerase/N-acetylmannosamine kinase)
- Mxi1 (MAX interactor 1, dimerization protein)
- Nphs1 (nephrosis 1, nephrin)
- Pkhd1 (polycystic kidney and hepatic disease 1)
- Pkd2 (polycystin 2, transient receptor potential cation channel)
- Tns1 (tensin 1)
- Rrm2b (ribonucleotide reductase M2 B (TP53 inducible))
- Uox (urate oxidase)
- Wwtr1 (WW domain containing transcription regulator 1)

Set: MP:0011501 increased glomerular capsule space
